# GATA2 (GATA binding protein 2) (part 2 of 7)

Organism: Homo sapiens
Source: UniBind robust binding sites
Method: ChIP-seq peaks with a well-placed motif match, within 1000 bases of a transcription start site; from most of the collection's experiments

Genes with a site, most supported first, continued:
BOD1, ZNF354A, TRIM41, SSR1, CMAHP, ENSG00000283064, H2BC9, BTN3A3, BTN1A1P1, HMGN4, FANCE, FGD2, DNAH8, ENSG00000236355, TUBBP9, PLA2G7, CRISP3, ELOVL5, CDC50A, CGA, LOC124901358, HDDC2, ENSG00000220378, PEX7, SASH1,
ARID1B, AL360169.1, AC011891.2, FKBP14, NT5C3A, ENSG00000287249, INHBA, CCT6A, PSPH, ZNF736, ENSG00000289059, ENSG00000105793, ENSG00000280440, TRIM56, EFCAB10, AC058791.1, LOC124900246, KEL, ACTR3C, LRRC61, ENSG00000188707, PRKAG2-AS2, INSIG1, INSIG1-DT, LINC03021,
LOC124900256, AC124067.4, RAB11FIP1, AC084024.3, ENSG00000286837, THAP1, LOC124900267, VCPIP1, C8orf44-SGK3, PKIA, CA13, ENSG00000258256, AC100801.1, NDUFAF6, MIR7705, AC025370.1, COL14A1, ENSG00000253819, ENSG00000229140, ENSG00000253720, RPL8, DOCK8, AL158832.1, AL136980.1, RPL23AP57,
ENSG00000237137, CCDC171, CLTA, ENSG00000270954, NAA35, AL359710.1, SUSD1, PTGS1, GFI1B, CD99, KLHL15, ENSG00000238123, DUSP21, IQSEC2, ENSG00000233661, ARMCX5, ARMCX5-GPRASP2, ARHGEF6, ATP11C, MTATP8P1, MTATP6P1, HES5, TPRG1L, AL513320.1, RERE,
MTHFR, CFAP107, CAPZB, CNR2, CNKSR1, WDTC1, ENSG00000224311, AL009181.1, S100PBP, YARS1, RNF19B, GPR199P, SNORA63, AC119677.1, LOC100128362, AL391730.2, ELOVL1, ENSG00000288772, HYI, HYI-AS1, RAD54L, NSUN4, HSD52, SRSF11, ENSG00000213560,
RPL21P26, RTCA, ENSG00000224616, LOC101928334, EEIG2, BCAS2, SPAG17, LOC105378930, RNVU1-19, AC253572.2, PDZK1, ILF2, ENSG00000278694, ZBTB7B, ACKR1, LOC101928264, ATP1A4, DUSP12, ATF6, ATF6-DT, MGST3, Z99943.1, PRRC2C, DNM3, RABGAP1L-AS1,
RASAL2, LOC124904687, LGR6, SLC60A1, ENSG00000279946, HHAT, AC105275.1, ENSG00000221406, NVL, ENSG00000275406, H2BC27P, LINC02971, RNU6-999P, ENSG00000233021, MCM10, FAM107B, KIAA1217, ENSG00000232624, ENSG00000285712, ENSG00000226808, ERCC6, PBLD, SRGN, LRRC20, TNPO1P1,
STAMBPL1, PIK3AP1, AL138762.1, POLL, DPCD, HPS6, SMNDC1, ENSG00000288933, HMX3, BUB3, ENSG00000255232, ENSG00000221031, ENSG00000236248, IPO7, SBF2-AS1, LRRC4C, BTBD18, GLYATL2, LINC02739, ENSG00000255139, BEST1, MTA2, LBHD1, MAJIN, ARL2,
ARL2-SNX15, SART1, AP001107.3, POLD4, RNF121, XNDC1N, XNDC1N-ZNF705EP-ALG1L9P, LOC105369376, ENSG00000245552, LOC107984377, YAP1, RNU6-277P, ZC3H12C, BUD13, BUD13-DT, PRDM10-DT, AC125494.3, ENSG00000288814, AC006581.1, LOC105369728, ENSG00000291107, AC009464.1, LMBR1L, TUBA1B, ENSG00000271018,
ENSG00000257649, ENSG00000257303, SLC26A10P, PPP1R12A, PPP1R12A-AS1, AC010201.1, ENSG00000279939, MRPL42, ENSG00000257847, KCTD10, TCHP, PPP1CC, ENSG00000258373, ERP29, AC079384.2, ACADS, LOC124903037, KDM2B, BCL7A, DENR, AL512652.1, ALOX5AP, TRPC4, ENSG00000287477, EPSTI1,
ENSG00000233456, CYSLTR2, KCNRG, OR11P1P, ANG, RNASE4, TRDV1, TRD-AS1, TRAJ59, LRP10, ENSG00000280129, PSMB5, GMPR2, LINC03199, CFL2, SLC25A21, SLC25A21-AS1, LOC101927702, RDH11, RAD51B, ENSG00000258477, AF111169.1, GALC, AL121768.1, EFCAB11,
ENSG00000259053, ENSG00000225746, FMN1, ENSG00000287973, LINC01852, BMF, AC020661.4, ENSG00000246283, SORD2P, AC051619.4, ENSG00000179362, TMOD3, AC023906.3, ENSG00000273721, ENSG00000245750, UACA, STOML1, VPS33B, VPS33B-DT, AC068831.6, ENSG00000284946, CRAT37, ST8SIA2, ENSG00000272888, ENSG00000258754,
FAM234A, AC131649.1, AC007014.1, AC099518.6, LOC100421173, CDIPT, CDIPTOSP, AC120114.2, ZNF688, AHSP, CNOT1, TK2, NOB1, WWP2, ZNF19, AC009097.3, AC009139.1, NUDT7, ENSG00000261235, AC105429.1, PAFAH1B1, GP1BA, C1QBP, WRAP53, ENSG00000230647,
FLCN, ENSG00000264187, AC055811.3, CPD, ATAD5, ENSG00000270977, LYZL6, AC019349.1, STAT3, LINC00910, ASB16-AS1, AC091152.2, HOXB-AS3, HOXB3, MRPL27, EME1, LOC101927253, ENSG00000278963, ENSG00000267452, AC007638.1, AKAP1, AKAP1-DT, IL40, P4HB, FOXK2,
THOC1, ENSG00000263884, SCML2P1, PTPN2, ENSG00000289624, RPL23AP77, HRH4, AC017100.1, AC055840.1, ENSG00000288545, TCF4, NDUFA11, ENSG00000267740, ALKBH7, RAVER1, RLN3, USE1, AC010463.3, ENSG00000273654, SUGP2, ARMC6, ATP13A1, ZNF254, PDCD2L, ZNF181,
AC020910.5, FFAR2, ENSG00000280023, ZNF382, GMFG, ENSG00000290031, PCAT19, ZNF235, DHX34, ENSG00000288827, SNRNP70, RPS11, CTU1, PPP2R1A, ENSG00000224579, ZNF579, ZNF551, ENSG00000269026, COLEC11, AC012456.2, AC010745.4, TP53I3, HADHA, HADHB, MRPL33,
ENSG00000227938, LOC100505774, CEBPZ, ATL2, LINC02613, LOC105369167, PNO1, DNAAF10, PAIP2B, MOGS, AC005041.5, AUP1, HTRA2, MIR5000, CHMP3, ENSG00000290104, NCAPH, FHL2, BUB1, LOC105373554, ENSG00000278962, TTL, SAP130, CCNT2, ENSG00000224043,
ZEB2-AS1, ARL6IP6, PRPF40A, GULP1, HSPD1, BZW1, MIR1302-4, IKZF2, CCDC140, DGKD, AC013726.1, CDS2, PCNA, ENSG00000233578, TASP1, MYH7B, GSS, RNU4-40P, ENSG00000288843, PLTP, RNU6-919P, UBE2V1, CEBPB-AS1, SALL4, ENSG00000287886,
AL357033.3, ENSG00000277496, MAP3K7CL, ENSG00000236056, ENSG00000159216, CBR3-AS1, LINC00114, TUBA8, GNB1L, RTL10, ENSG00000289960, CRKL, HPS4, PIK3IP1, ENSG00000228839, TOM1, AL008635.1, Z82215.1, MYH9, ENSG00000229999, MLC1, RAD18, IRAK2, ENSG00000213871, AZI2,
ZCWPW2, RBMS3, RBMS3-AS3, VIPR1, CCR5, IFRD2, IL17RD, AC112219.2, AC134508.2, MYH15, CD200R1L, GTPBP8, AC074044.1, GRAMD1C, ENSG00000288896, EFCAB12, RN7SKP212, CPNE4, COPB2, COPB2-DT, ZBTB38, RNF7, ENSG00000285558, ENSG00000289315, AC084036.1,
SSR3, SEC62, FHL1P1, EIF2B5, ENSG00000272721, ENSG00000271483, ENSG00000249673, TBC1D14, EXOC1-AS1, LOC101928893, RNU6-469P, HSD17B11, ENSG00000249973, SMARCAD1, SMARCAD1-DT, ENSG00000288685, ENSG00000178636, SLC7A11-AS1, MAML3, GUSBP5, GYPB, ENSG00000151611, SH3D19, CLCN3, MED10,
ENSG00000287031, PURPL, ENSG00000272086, AC008964.1, ISL1, AC008966.2, IPO11, RPL35AP14, ENSG00000248288, ENSG00000249085, TMEM161B-DT, ARRDC3, AC025766.1, ARSK, SKIC3, ENSG00000251026, STARD4-AS1, LOC124900192, ACSL6, ZCCHC10, ENSG00000287054, AC034206.1, NME5, DNAJC18, RBM27,
RBM27-POU4F3, JAKMIP2, PTTG1, CCNG1, ENSG00000254186, CPEB4, ENSG00000253520, ENSG00000253480, BLOC1S5, BLOC1S5-TXNDC5, TFAP2A-AS2, TDP2, ACOT13, CARMIL1, ABT1, H4C9, ENSG00000290032, H2BC12, H2AC12, ZSCAN23, NFKBIL1, ATP6V1G2, BTBD9-AS1, PRICKLE4, ZNF451,
TMEM30A-DT, LINC02542, IBTK, UFL1, ENSG00000233797, CCNC, RNU6-437P, FRK, AIG1, ENSG00000219747, ESR1, RGS17, LPAL2, WDR27, ENSG00000285733, PHF10, AL354892.1, AL354892.2, TBP, AC093734.1, ANKRD61, HDAC9, IGF2BP3, AC003093.1, ENSG00000224322,
CREB5, LINC01176, LINC03013, TRGV10, ENSG00000289366, ENSG00000106540, STK17A, IKZF1, LAT2, ENSG00000280388, RPL7P30, CLDN12, ENSG00000273299, FBXL13, NFE4, NAMPT, DUS4L, COG5, DUS4L-BCAP29, LAMB1, ARF5, AC009365.4, CALD1, TMEM140, TAS2R6P,
TAS2R62P, ATP6V0E2, ATP6V0E2-AS1, CLN8-AS1, MIR3674, AF287957.1, RNU7-55P, AC011586.1, RNU6-892P, XPO7, AC037441.2, GNRH1, LOC101929470, AC044849.1, UBXN8, AC087623.2, AP3M2, LINC00251, SGK3, LACTB2, XKR9, ENSG00000285579, HNF4G, LOC101927040, ZBTB10,
SLC10A5, ENSG00000253394, RBM12B, RBM12B-DT, RBM12B-AS1, LOC101927245, SAMD12, ENSG00000281641, AC090753.1, LINC02964, ENSG00000253438, ENSG00000200304, MIR151A, RCL1, AL135786.2, KDM4C, BNC2-AS1, FOCAD, CDKN2A, CDKN2B-AS1, NOL6, UBE2R2-AS1, SPMIP6, CD72, ZNF510,
XPA, ENSG00000224001, SHOC1, RGS3, WHRN, C5, CNTRL, ZBTB6, ZBTB43, URM1, OLFM1, LINC02154, RAB9A, ENSG00000236187, PCYT1B, DIPK2B, CXXC1P1, SUV39H1, ENSG00000279155, AC232271.1, ENSG00000270497, APEX2, OPHN1, JPX, ENSG00000274430,
ENSG00000276784, P2RY10, ZMAT1, CAPN6, XIAP, MPP1, F8, MTCO3P12, ENSG00000232848, MTOR, CLCN6, PRDM2, ENSG00000236936, ID3, FUCA1, MYOM3, SRRM1, RSRP1, AL031432.3, RHCE, SERINC2, ENSG00000278997, AIRIM, ENSG00000273637, PABPC4,
BEND5, COA7, PCSK9, MIR4422HG, ENSG00000283445, LINC02777, MIR4794, SGIP1, SLC35D1, HNRNPCP9, ANKRD13C, ANKRD13C-DT, CRYZ, ENSG00000213579, ENSG00000233099, PRKACB, GBP3, ENSG00000233235, PLPPR5, PALMD, RNPC3, RNPC3-DT, ENSG00000226822, CLCC1, PSRC1,
AMPD2, CHI3L2, MIR4256, MRPL53P1, AL603832.1, TRIM33, RNU1-155P, ARNT, POGZ, THEM4, S100A16, GATAD2B, TPM3, PBXIP1, METTL25B, ISG20L2, PEAR1, KRT8P45, DEDD, B4GALT3, FCRLB, UHMK1, TMCO1, ENSG00000224358, UCK2,
TIPRL, LINC00626, AL031726.2, Z97198.1, PRDX6, PRDX6-AS1, LINC02803, ENSG00000289432, RGL1, ARPC5, ENSG00000232212, PTPRC-AS1, ENSG00000229747, DDX59, ENSG00000223396, ENSG00000288925, PLEKHA6, NEK2, ATF3, KCNK2, AC096642.1, ENSG00000288862, ENSG00000289057, EDARADD, LGALS8,
CHRM3-AS2, EXO1, ENSG00000288723, ENSG00000224727, ENSG00000227671, ENSG00000226191, ENSG00000289367, ENSG00000230322, MEIG1, HACD1, ENSG00000235020, MALRD1-AS1, ENSG00000289350, LINC02652, RPL7AP53, ENSG00000224162, CEP164P1, GDF2, CSTF2T, TFAM, MSS51, ENSG00000277981, AGAP11, BMS1P3, ENSG00000272508,
AL138767.1, LIPM, MIR4679-2, MIR4679-1, PCGF5, SHOC2, BBIP1, CACUL1, RN7SL749P, EDRF1-DT, TSSC2, OR51T1, AC113331.1, HBD, ARFIP2, TIMM10B, ENSG00000283977, GALNT18, MICAL2, ENSG00000254680, ENSG00000255018, BTBD10, AC021269.3, LINC02545, QSER1,
NAT10, SLC1A2-AS1, LOC101928894, AMBRA1, NR1H3, MADD-AS1, SPI1, LOC102723575, MS4A6A, MS4A4A, ENSG00000279878, TMEM258, MIR611, FEN1, SCGB1A1, FERMT3, RASGRP2, AP000944.1, MIR3163, NDUFV1, NDUFV1-DT, ENSG00000255606, KRTAP5-14P, ARAP1, ENSG00000255326,
UVRAG, AP003086.1, SMCO4, KDM4D, CCDC82, TMEM123, TMEM123-DT, AP003973.2, LINC02763, FXYD2, JAML, MPZL3, TTC36-AS1, IFT46, AP003392.4, MIRLET7A2, AC005912.2, LINC02443, VWF, COPS7A, C3AR1, ENSG00000213443, ENSG00000255958, ETV6, ERP27,
KCNJ8, CMAS, BCAT1, IRAG2, ENSG00000256372, ENSG00000257852, ENSG00000257643, RPAP3, ENSG00000257433, ENSG00000280054, VDR, AC121338.2, ENSG00000197376, RARG, PRR13, ENSG00000257379, ENSG00000274823, AVIL, TAFA2, MIRLET7I, LINC01465, AC048341.2, TPH2, ENSG00000257287, ENSG00000257839,
ENSG00000288102, ANO4, ENSG00000289387, AC078929.1, MYO1H, HVCN1, MIR4472-2, MAP1LC3B2, AC125603.4, RNF10, LOC128071547, P2RX7, ENSG00000256742, CCDC62, UBC, EP400, ZNF268, ENSG00000230022, ATP8A2, KATNAL1, N4BP2L2, ENSG00000215483, ENSG00000233821, LRRC63, ENSG00000223724,
CAB39L, DLEU2, SSR1P2, AL136442.1, ENSG00000287330, RNASE6, CHD8, TRAJ60, CMTM5, FITM1, LINC02293, RNU11-5P, AL133372.2, QRSL1P3, FOXA1, TTC6, ENSG00000286099, FKBP3, VCPKMT, ATL1, GCH1, ZBTB25, ZBTB1, SPTB, ENSG00000288779,
ENSG00000214759, RPL21P7, AL121820.2, SLC8A3, FLVCR2, ENSG00000258829, FLRT2, GPR65, AL135818.2, SNORD114-1, PPP2R5C, ENSG00000259088, HSP90AA1, WDR20, ENSG00000259307, RNA5SP392, GCHFR, TYRO3, ENSG00000259838, SPTBN5, MFAP1, FRMD5, CTDSPL2, SLC30A4, RPS13P7,
AC007950.2, DIS3L, DIS3L-AS1, LINC01169, SKOR1, RNU6-1, AC100827.3, NEO1, STRA6, FAM219B, SNUPN, CRABP1, STARD5, LOC105370921, ENSG00000254779, LOC105370947, ENSG00000291159, IDH2, LRRC28, SNORA3C, UBN1, IQCK, SH2B1, AC133550.3, RNF40,
CFAP119, AC026471.4, ENSG00000260472, RPL34P29, ENSG00000288801, FTO, ENSG00000279764, DRC7, CKLF, CKLF-CMTM1, SLC12A4, AC020978.6, ENSG00000279621, CMTR2, ATXN1L, DUXB, ENSG00000260479, GCSH, ENSG00000284512, MIR5189, CBFA2T3, ANKRD11, ENSG00000279340, SPNS3, VMO1,
ENSG00000280254, EIF5A, ATP1B2, AC129492.2, ENSG00000289984, ENSG00000289910, SMCR8, TOP3A, FLOT2, ENSG00000178082, RNU6-920P, AC005562.1, ENSG00000248121, ENSG00000290395, ENSG00000265293, LOC105371734, CCL8, ENSG00000267744, MED1, PGAP3, IKZF3, ORMDL3, LRRC3C, AC090844.2, ODAD4,
WNK4, PTGES3L-AARSD1, RUNDC1, PTGES3L, RND2, ENSG00000288909, AC003043.2, ENSG00000262879, MTMR4, ENSG00000289147, BRIP1, MRC2, ENSG00000279713, AC005828.5, ERLN, AC111182.1, AC021683.5, ENSG00000267737, C1QTNF1-AS1, NARF, NARF-AS2, LINC01925, CBX3P2, AP001025.1, AC007998.4,
CCDC68, RNU6-219P, CBLN2, ENSG00000264340, AC125437.1, MIER2, SLC25A23, GPR108, ENSG00000290427, STXBP2, ZNF121, AC114271.1, PDE4A, ENSG00000269242, YJU2B, MIR181D, MIR181C, DDX39A, ADGRE3, BRD4, ENSG00000290070, ANKLE1, ZNF14, AC123912.2, PDCD5,
LSR, ENSG00000267319, SIRT2, NFKBIB, TIMM50, SERTAD3, SERTAD3-AS1, CCDC97, LOC105372401, PAFAH1B3, PRR19, BCL3, CLASRP, NKPD1, RTN2, BAX, FTL, AC026803.2, ENSG00000268581, ENSG00000289967, ZNF613, ZNF615, AC010327.8, AC010327.5, AC010327.7,
U2AF2, ZNF582, ZNF582-DT, ZNF773, ZNF584, ENSG00000232098, DDX1, ENSG00000289364, LAPTM4A, KRTCAP3, CAPN14, MEMO1, SPAST, ENSG00000286415, ENSG00000213594, AC010883.1, RN7SL531P, RPL36AP14, ENSG00000239995, ENSG00000204872, LRRTM4-AS1, LIPT1, ENSG00000273155, CREG2, IL1R2,
AC007278.1, AC018802.2, SULT1C4, LINC01191, LOC102723413, AC009303.3, ELOAP1, DARS1-AS1, ENSG00000279166, ENSG00000289474, CACNB4, AC079790.1, ENSG00000280105, CSRNP3, CCDC141, NCKAP1, RNY4P34, NOP58, ENSG00000223725, METTL21A, ATIC, ENSG00000279348, LINC01963, MIR3131, NHEJ1,
DNPEP, ENSG00000233751, KCNJ13, SCARNA6, ILKAP, ZNF343, AL121890.5, AL050403.2, MIR3193, POFUT1, PLAGL2, ENSG00000286311, CBFA2T2, BLCAP, RN7SL237P, RN7SL443P, RPL35AP, PELATON, GNAS, LOC105376995, MRGBP, LINC00161, BACH1-IT3, ENSG00000234703, ENSG00000231300,
MORC3, AP000692.2, TTC3, ENSG00000226543, CLTCL1, MED15, IGLV3-7, TPST2, Z95115.2, ENSG00000226912, GAS2L1, RPL36P17, ENSG00000249590, LARGE1, PLA2G6, PDGFB, SYNGR1, ACO2, TOB2, ENSG00000289841, SEPTIN3, EFCAB6, EFCAB6-DT, TBC1D22A, IL5RA,
TADA3, ARPC4, ARPC4-TTLL3, AC022001.2, ENSG00000228242, ENSG00000290044, LINC00690, RBISP6, H3P11, CLASP2, ENSG00000289420, ACVR2B, EXOG, ENSG00000227245, ENSG00000288720, ENSG00000280173, RPS27P30, KLHDC8B, RBM15B, SELENOK, ENSG00000289063, AC097358.2, RPS8P5, FOXP1, ENSG00000242741,
SENP7, ALCAM, HHLA2, LINC02044, LINC00901, ENSG00000274732, CNBP, LOC105374101, NUDT16L2P, TFDP2, PLS1, ENSG00000289451, ENSG00000240875, ENSG00000244039, RPL22L1, ENSG00000289859, LOC107986163, ENSG00000226859, ENSG00000197099, OPA1, EEF1A1P23, LSG1, PI4K2B, SEPSECS, ENSG00000281501,
RNA5SP160, CLOCK, LOC100419046, SCARB2, HIGD1AP13, ANTXR2, AC131944.1, NAP1L5, NFKB1, LOC105377366, ENSG00000230671, USP53, AC053545.1, LOC101927259, SLC7A11, ENSG00000145391, NOAZFP, AC097658.3, GYPA, OTUD4, AC097372.1, ENSG00000288998, AC097375.5, AC079340.1, AC080078.1,
TRIM2, ING2-DT, SORBS2, FAM149A, AC116351.2, RPL9P17, LINC02160, ENSG00000250767, IL7R, SLC1A3, CCL28, ISL1-DT, SLC38A9, ADAMTS6, SREK1, AC025442.1, ENSG00000249352, MRPS27, AC008897.2, ANKDD1B, LINC01337, TMEM161B, MIR9-2, LNPEP, CHD1,
LOC100289230, GIN1, PPIP5K2, PDZPH1P, AC008871.1, LOC102467226, ENSG00000250603, ENSG00000290020, LEAP2, PSD2-AS1, MIR145, LARP1, HAVCR2, THG1L, FABP6, AC110011.1, CREBRF, PDLIM7, TMED9, SERPINB1, RPS25P7, PRP4K, AL138831.1, ENSG00000260239, ENSG00000289958,
RIPOR2, H3C2, H2AC15, MICA-AS1, AIF1, CYCSP55, KCNK16, RPL7L1, KLHDC3, MEA1, CDC5L, ENSG00000146147, ENSG00000226803, SDHAF4, SYNCRIP, AKIRIN2, RRAGD, ENSG00000220871, AL033379.1, MIR2113HG, BEND3, TRAPPC3L, CALHM5, HSF2, RPL21P67,
ENSG00000200895, ENSG00000219532, ENSG00000280155, SLC18B1, AL049552.1, ENSG00000289851, ERMARD, DYNLT2, LINC02983, ENSG00000273084, ICA1, STEAP1B-AS1, LINC03007, DPY19L1, ENSG00000231916, RN7SL496P, AC004870.4, GRB10, ZNF107, ZNF138, ZNF92, CCL24, HSPB1, PTPN12, FAM133B,
CDK6, CDK6-AS1, CYP3A43, AC005050.3, DLD, FOXP2, ENSG00000227532, AC004946.1, GRM8-AS1, AC000123.1, ENSG00000279265, SND1-IT1, LINC-PINT, NUP205, TRBV12-2, TRBV27, PRSS2, TRBV30, ENSG00000289938, LINC00996, ABCB8, LMBR1, ANGPT2, ENSG00000291048, SLC7A2,
LINC03023, LOC105379327, LINC02099, AC124067.1, AC016813.1, SBSPON, PEX2, OTUD6B, OTUD6B-AS1, RPL19P14, AP003472.2, PABPC1, DCAF13, ENSG00000253477, ENSG00000285982, AP000428.1, LOC101927413, HAS2-AS1, CDK5P1, SQLE-DT, LOC124902027, SLA, AC233992.1, AL137071.1, ENSG00000289185,
RPL7AP47, FREM1, SAXO1, RRAGA, HAUS6, APTX, AL355377.4, LINC01504, AL162726.1, ENSG00000213711, TMEM38B, GNG10, POLE3, C9orf43, ENSG00000274755, RN7SL30P, DPM2, SLC25A25, AL360268.1, LCN2, RN7SL560P, NUP188, DOLK, LOC124902301, CCDC187,
FBXW5, C8G, TUBB4B, TOR4A, ARSL, MID1, RNU5F-7P, ENSG00000226536, GRPR, MIR548AM, PDHA1, AF241728.1, BCOR, RN7SL144P, LINC01204, SLC35A2, SPIN4, DLG3, FOXO4, MIR374A, FTX, ENSG00000277922, LL0XNC01-250H12.3, SNORD96B, ENSG00000220541,
HPRT1, LINC02243, XRCC6P2, IKBKG, DKC1, ENSG00000278791, TNFRSF14, ENSG00000238164, TNFRSF9, AL357140.4, CENPS, CENPS-CORT, AL139424.1, AL354956.1, RNU5E-4P, CELA2A, PLEKHM2, RPL22P3, CROCCP2, E2F2, RCAN3, OSTCP2, ENSG00000289576, AGO3, SLC6A9,
TESK2, ENSG00000288208, CCDC17, TTC39A, MRPL37, CYB5R5, ACOT11, FGGY, LINC01748, ENSG00000224570, AL035412.1, ZRANB2-DT, RNU7-8P, RNA5SP20, ZZZ3, RNA5SP22, ADGRL2, TTLL7, SAMD13, CTBS, CLCA4-AS1, ENSG00000223787, RNU4-59P, LOC124904580, RNU4-75P,
CDC14A, EXTL2, SLC30A7, AC104506.1, SLC25A24, ENSG00000280186, OVGP1, ATP5PB, AL049825.1, MAB21L3, MIR548AC, PHGDH, RNVU1-2A, LYSMD1, TDRKH, TDRKH-AS1, INTS3, AL513523.4, NUP210L, AL590666.5, KCNJ10, COPA, NCSTN, SPATA46, ENSG00000228289,
BLZF1, NME7, SUCO, ZBTB37, GAS5, SOAT1, MR1, ENSG00000285847, TPR, ODR4, BRINP3, AL138778.1, PTPRC, ZNF281, CAMSAP2, LAD1, AC119427.1, ENSG00000228288, AC098934.4, CYB5R1, LOC105371689, AC244034.2, RASSF5, ENSG00000283952, SLC30A1,
AC105275.2, ENSG00000226036, FLVCR1, FLVCR1-DT, ESRRG, ENSG00000229016, ENSG00000223375, BPNT1, ENSG00000227925, RN7SKP49, DNAH14, EPHX1, RNF187, ENSG00000279306, AL160408.2, HEATR1, ADH5P3, AL359764.3, ENSG00000227953, LINC02639, MANCR, ENSG00000228291, TUBAL3, TASOR2, RBM17,
CELF2, CDC123, NUDT5, AC067747.1, MIR4675, ENKUR, ENSG00000282996, ZNF438, EPC1, ZNF248, ENSG00000236514, DEPP1, ENSG00000277757, ENSG00000243349, ENSG00000290529, OR13A1, HMGB1P50, ZWINT, LOC124902546, ENSG00000233643, ENSG00000228065, CTNNA3, ASCC1, ANAPC16, USP54,
RPS24, SH2D4B, BMPR1A, AC067750.1, PTEN, IFIT1, IFIT5, AL391704.1, ANKRD1, CPEB3, LGI1, AL157396.1, PAWRP1, LCOR, ZDHHC16, EXOSC1, MMS19, UBTD1, HOGA1, ENSG00000249967, KAZALD1, XPNPEP1, MXI1, ZDHHC6, VTI1A,
HABP2, ABLIM1, LINC00867, ENSG00000271343, SFXN4, SEC23IP, EDRF1, AL158835.2, LRRC27, BET1L, RIC8A, C11orf21, RNU6-1143P, RHOG, ENSG00000176752, BGLT3, OR52B6, ENSG00000255159, LOC101928008, EIF4G2, LOC101928053, ENSG00000254957, RN7SKP151, AC087379.2, SOX6,
HTATIP2, AC021698.1, EHF, AC090692.3, TTC17, AC087276.2, ENSG00000289990, ENSG00000255007, ARFGAP2, ACP2, ENSG00000289621, FAM111A, FADS1, MIR1908, RAB3IL1, SCGB1D4, PRDX5, MIR4690, BANF1, AP003385.3, ENSG00000287725, AP007216.2, ENSG00000248903, STARD10, FCHSD2,
AP002761.2, ENSG00000256681, MIR326, ENSG00000255280, CCDC90B, ENSG00000255234, ENSG00000255679, ENSG00000255059, LOC102723838, PDGFD, ENSG00000288255, C11orf87, ENSG00000287245, ZBTB16, ENSG00000289230, UBE4A, ENSG00000254892, ENSG00000289553, POU2F3, HSPA8, AP000926.2, OR8G3, AP000866.6, ROBO4, PRDM10,
SNX19, NTM-AS3, LINC02706, RNU6-174P, SCNN1A, NCAPD2, ZNF384, ENSG00000289303, CDCA3, EMG1, PHB2, ENSG00000290146, CLEC4C, FOXJ2, AC006581.2, CLEC12A, CLEC12B, OLR1, KLRK1-AS1, LINC02366, MANSC1, RPL23AP66, AC022276.1, PTPRO, RN7SL67P,
AC022509.3, ENSG00000256987, BICD1-AS1, AC048344.4, KIF21A, LRRK2, LINC01779, PPHLN1, ZCRB1, AC008083.3, TMEM106C, ENSG00000279840, ENSG00000269514, TFCP2, AC068888.2, TARBP2, ENSG00000275589, CBX5, ITGA7, TAC3, RNU6-279P, ENSG00000290896, RXYLT1, LEMD3, LOC124902953,
ENSG00000251301, CPM, KCNMB4, AC079362.1, ENSG00000257725, LUM, MTCH2P2, CRADD, CEP83, CDK17, LINC02453, MIR3652, TDG, UQCC6, ENSG00000288744, SART3, DDX54, RITA1, RN7SKP197, PXN, PLA2G1B, AC069234.5, AC069209.1, AC069209.2, LINC02985,
OGFOD2, ABCB9, ENSG00000279087, SFSWAP, MTCO3P2, PARP4, HSPH1, NBEA, ALG5, EXOSC8, NUFIP1, GPALPP1, RNY3P2, RCBTB1, RN7SL413P, DHRS12, ENSG00000231856, CCDC70, ENSG00000290856, LINC01074, PCDH9, ENSG00000279754, AL353660.1, TBC1D4, LOC124903183,
SPRY2, MIR92A1, MIR20A, MIR18A, MIR19A, MIR19B1, MIR17, DOCK9, GPR183, ENSG00000203441, TPP2, ENSG00000275502, ENSG00000229152, RNU1-16P, OR4U1P, TRAV35, TRAJ54, TRAJ55, PRMT5, PRMT5-DT, AL161663.2, LINC01551, AL355112.1, SEPTIN7P1, ENSG00000270713,
PNN, CNIH1, PSMA3-AS1, ENSG00000258411, MIR4708, ENSG00000289208, ENSG00000258531, ERH, SRSF5, AC005280.2, ENSG00000285006, HEATR4, AC006146.1, IFT43, ENSG00000289347, TMEM63C, PSMC1, AL139193.1, MIR345, SNORD113-1, SNORD114-10, SNORD114-11, MIR543, EXOC3L4, PACS2,
ENSG00000215296, AC009268.3, ENSG00000259505, TUBAP11, ZNF770, DNAJC17, ZFYVE19, B2M, DUOX1, SHF, AFG2B, AC090527.3, BLOC1S6, ENSG00000260170, ENSG00000259602, GALK2, TRPM7, LOC128092252, ENSG00000273674, ENSG00000259296, ANXA2, RORA, PIF1, CILP, HACD3,
RAB11A, AC027088.2, COX5A, ENSG00000260483, SCAPER, AC090260.1, RPL21P116, MIR184, RNU1-77P, SNHG21, AC105339.6, ENSG00000259630, HAPLN3, ENSG00000280304, AC012409.1, AC015660.2, MPG, AL031600.2, CLCN7, AC004233.3, TRIDDENT, CORO7-PAM16, CORO7, HMOX2, NMRAL1,
ROGDI, ENSG00000285952, ENSG00000140650, TMEM186, TVP23A, RMI2, LOC105371083, AC010401.1, NDE1, COQ7, COQ7-DT, LOC124903658, ACSM3, ENSG00000275908, AC133552.5, KCTD13, ENSG00000247735, SRCAP, SRCAP-AS1, BCL7C, AC135048.2, AC023813.1, AC007493.2, OGFOD1, NUDT21,
MT1A, AC018552.2, KATNB1, GOT2, DPEP2, RNU6-23P, IL34, AP1G1, PSMD7-DT, PSMD7, TMEM231, AC025287.2, VN2R10P, AC027279.2, LOC101928230, ARLNC1, MAP1LC3B, ENSG00000224888, WDR81, NUP88, RPAIN, ENSG00000271002, ENSG00000263648, AC005304.1, UBB,
MED9, RAI1-AS1, ALKBH5, MFAP4, ALDH3A2, AC015726.1, LINC01563, ITM2BP1, RPL31P58, AC024267.6, TAOK1, AC068025.1, MIR4523, LRRC37B, ENSG00000264300, AP2B1, KRT15, NKIRAS2, DNAJC7, AC099811.5, BRCA1, NBR2, CFAP97D1, TMUB2, ACBD4,
ENSG00000261575, MYL4, ENSG00000229944, H1-9P, TOM1L1, ENSG00000279281, LOC101927557, AC015845.2, MKS1, LPO, LOC105371841, RNF43, LOC124904154, PRR11, SKA2, ENSG00000125695, ENSG00000290457, ENSG00000289587, C17orf58, LINC01483, RPL38, SPHK1, ST6GALNAC1, TMC8, RBFOX3,
ENSG00000262772, LINC01979, ENDOV, AC127496.5, ENSG00000279692, ASPSCR1, CSNK1D, ENSG00000287737, AC124283.1, PTPRM, AP001531.1, TXNDC2, AP001180.2, LOC124900410, GREB1L-AS1, ESCO1, CABLES1, TTC39C, AC007922.3, TTR, DTNA, AC090229.1, ENSG00000278986, LINC01902, PIK3C3,
ATP5F1A, ENSG00000279366, ENSG00000267764, AC100847.1, ENSG00000224367, ENSG00000265698, ZNF407, AC103808.2, LOC105372209, TMEM259, RNU6-2, ATP5F1D, NCLN, ZBTB7A, MAP2K2, LRG1, ENSG00000267385, ENSG00000267314, FCER2, ICAM3, ILF3, ILF3-DT, DNM2, MIR638, CNN1,
ELOF1, ZNF433, ZNF433-AS1, ZNF625, HOOK2, CYP4F11, B3GNT3, IL12RB1, MAST3, ZNF728, AC005381.1, LINC02965, HPN-AS1, ENSG00000285526, MIR5196, FFAR1, LRFN3, ZNF793, ZNF793-AS1, EIF3K, AC104534.1, SUPT5H, ZNF780B, LTBP4, ENSG00000280087,
APOC1, EXOC3L2, ERCC1, CABP5, RASIP1, NUCB1, ENSG00000289950, ENSG00000267990, FPR1, ZNF320, ENSG00000291131, OSCAR, ZSCAN22, LOC105372480, ZNF837, MIR3125, SMC6, GEN1, ENSG00000213403, ITSN2, GCKR, ENSG00000277035, SLC8A1, ENSG00000288992, PKDCC,
ENSG00000228481, MSH6, NRXN1, AC092839.2, SPTBN1, ENSG00000228590, FAM161A, UGP2, ENSG00000260101, CD207, MTHFD2, RNU7-96P, UNC50, COA5, EIF5B, LOC105373514, MAP4K4, IL18R1, ENSG00000233639, AC108058.1, MIR4435-2, MIR4435-2HG, CHCHD5, AC012442.1, RNU6-744P,
DDX18, ENSG00000226856, RPS17P7, ENSG00000232474, ENSG00000289534, ARHGAP15, QTMAN, ENSG00000276706, ACVR2A, ENSG00000232238, KIF5C, AC104777.1, ENSG00000234272, ITGB6, TANK, ENSG00000224467, TBR1, DPP4, ENSG00000213981, GAD1, AC007405.2, TLK1, ENSG00000232788, LINC01117, CERKL,
RNU6ATAC19P, ITPRID2, AC093639.2, ENSG00000233996, LINC01825, AC114760.2, RN7SL717P, BZW1-AS1, RNU6-651P, CDK15, CARF, WDR12, AC080075.1, CRYGEP, ABCA12, MARCHF4, ENSG00000233143, RNF25, STK36, LOC124906119, AC053503.5, MIR4439, ENSG00000279015, EIF4E2, TIGD1,
MIR5001, ING5, DEFB129, DEFB132, C20orf96, SDCBP2, CRLS1, AL109837.3, AL121759.2, LINC00261, AL049594.1, MCTS2, AL121583.1, AAR2, MANBAL, TGM2, MAFB, RNU2-52P, TOMM34, PCIF1, AL162458.1, SLC12A5, AL133520.1, RNF114, PFDN4,
PCK1, AP001596.1, LTN1, BACH1-IT1, KRTAP20-4, AP000255.1, ENSG00000184012, AP001619.1, ENSG00000289322, NDUFV3, TRAPPC10, AJ011931.2, USP18, SDF2L1, ENSG00000254308, ZNF280A, RNA5SP495, CHEK2, Z93930.2, NIPSNAP1, LIMK2, RN7SL20P, ENSG00000231467, RPL3, SNORD43,
TCF20, ENSG00000182057, LOC124905134, ENSG00000182257, ENSG00000241990, AL121672.3, AC000050.1, CRBN, AC023483.1, MRPS10P2, AC066585.1, OGG1, LOC102723663, RAF1, IQSEC1, LINC00620, SH3BP5-AS1, ANKRD28, ENSG00000228956, TGFBR2, RNA5SP128, SLC22A13, GORASP1, TTC21A, ENSG00000291315,
CCR3, CSPG5, ZNF589, CCDC51, TMA7, ARIH2, ARIH2OS, IP6K1, INKA1, HYAL3, NAA80, ENSG00000289504, RAD54L2, RPL29, ENSG00000240708, SLMAP, KCTD6, FRMD4B, LINC00973, ADGRG7, RDUR, MTND2P14, AC117430.1, NEPRO-AS1, ADPRH
